Organism: Homo sapiens
Source: Gene Ontology annotations
Aspect: biological process
Evidence codes: IBA biological aspect of ancestor; IDA direct assay; IEA electronic annotation; ISS sequence or structural similarity

Genes annotated directly (6):
- UGCG (UDP-glucose ceramide glucosyltransferase): involved in, ISS; IEA
- SIRT1 (sirtuin 1): involved in, ISS; IEA
- STAT3 (signal transducer and activator of transcription 3): involved in, IDA PMID:17344214; IBA
- LEPR (leptin receptor): involved in, IDA (occurs in brain microvascular endothelial cell) PMID:27037668; ISS; IEA
- ADIPOR1 (adiponectin receptor 1): involved in, IEA
- LEP (leptin): involved in, IDA (occurs in brain microvascular endothelial cell) PMID:27037668; ISS; IEA

Complexes and other annotated entities (1):
- Obesity factor-receptor complex: involved in, IEA

Further genes annotated to more specific terms (3):
BBS4, BBS2, MKKS

GO term: leptin-mediated signaling pathway
The series of molecular signals initiated by leptin binding to its receptor on the surface of a cell, and ending with the regulation of a downstream cellular process, e.g. transcription. Leptin is a hormone manufactured primarily in the adipocytes of white adipose tissue, and the level of circulating leptin is directly proportional to the total amount of fat in the body.
Identifier: GO:0033210
Synonyms: leptin-mediated signalling pathway
Parent terms: is a cytokine-mediated signaling pathway; part of cellular response to leptin stimulus
Child terms with annotated genes: negative regulation of appetite by leptin-mediated signaling pathway (4)
